regulation of Golgi organization (GO:1903358)
Rattus norvegicus, miEAA, GO Annotations indirect mature

microRNAs (1):
rno-miR-107-3p
